Gene list: Epithalamus
Species: Mus musculus
Database: Enrichr library Allen Brain Atlas
Set type: genes expressed above or below the brain average in a brain structure
Resource: http://www.brain-map.org/

Up-regulated or higher (301):
Gpr4, Zpbp, Robo1, Taar5, Tbx22, Cdc23, Cbfa2t3, Lamc3, Pcolce, Fut7, Map3k6, Scube3, Krt71, Tcf7l2, Drc11, Ss18, Ak7, 1700024G13Rik, Lbh, Igsf5, Fhad1, Rsbn1l, Tmem87b, Mmut, Lefty2,
C15ORF59, Serpini2, Gng5, Rsad2, Inhbe, Nfam1, Rspo3, Tmem72, Nemp1, C9ORF117, Tgfb2, Kiss1r, Wif1, Mme, Scrn1, Wfikkn2, Nt5c2, Parp4, Pkib, Chrna3, Gpr151, Epha1, Ddx59, Irx1, Apba1,
Abca4, Sipa1l2, Dcst1, Tac2, Elovl7, Spag16, Nwd1, Enkur, Id3, Wt1, Kctd8, Cd9, OR13C8, Cyp7b1, Snx29, Vav2, Nrp2, Aass, Insl6, Cubn, Tacr1, Lrrc46, Haus1, Setbp1, Ly6g6c,
Lrrtm4, Man2b2, Phf5a, Clec4d, Vwa3a, Hmcn1, Sulf1, Myo7a, Necab2, C1ORF189, Lgals3bp, Maoa, Tacr2, Lratd2, Aebp1, Phf2, Musk, Shisal1, Gata1, Serpinf2, Kdm6a, Cdc14a, Asb14, Ttll8, Gdpd5,
Csrp2, Lman1l, Klrb1, Tmem212, C15ORF26, Gprin2, Dsg3, Tmc7, Ly6g5b, Gstm2, Slc24a5, Smpdl3a, Xkr9, Elfn1, Chst2, Slitrk6, Tnfaip8, Pip5k1b, Atp11a, Cds2, Spen, C20ORF96, Nek7, Aifm3, Cnnm2,
Nid2, Nfkb2, Ca9, Minar1, Cpxm1, Vangl1, Carmil1, Id1, Foxj1, Zfp579, Wdfy1, Klk14, Prox1, Irx2, Or14j1, Itga9, Ntf3, C22ORF23, Ppil6, Hephl1, Mettl27, Ctrl, Lhfpl2, Fzd7, Cnst,
Sorbs3, Mmgt1, Nlrc5, Slc7a11, Dennd2b, Tekt1, Nprl3, Dnajb13, Zkscan5, Wdr91, Itgb2, Ctsc, Scube1, Gbx2, Sema3d, Abca13, Sema5a, Rrm2, Stxbp4, Fads2, Orai2, Bbx, Pigb, Nptx2, Plk5,
Axin2, Pygl, Steap1, Slc25a29, Cd63, Lama5, Zdhhc18, Akna, Clvs2, C2cd4c, Oprm1, RNASET2, Tlcd2, Htatsf1, Ubxn1, Pcdha5, Timp3, Mitf, C11ORF88, Cnmd, Otx2, Crlf1, Cyth2, Slc29a1, Tdo2,
Lrp8, Lrrc55, Idh2, Zfp277, Wfdc1, Fads1, Mlf1, Dab2, Chst10, Zmym4, Med16, Npr1, Ccl25, Epha7, Rap1b, Or4c3, Trim36, Lrrc3b, Pou4f1, Kcng2, Hdac8, Cox18, Kcnip1, Trpv4, Ano1,
Dnai4, Dsp, Abhd13, Frem1, Ctnnbip1, Ace, Pygm, Mzf1, Lrp6, Hipk1, Bcl2a1a, Msx1, Eef2kmt, Slc39a12, Amigo2, Syt15, Slc13a4, Tmem176b, Scgn, Efhc1, Odad2, Slc25a41, Lrrc36, Cacfd1, Adgrf4,
C1ql2, Ints3, Gpr139, Tmem160, Hc, Mcub, Postn, Dcakd, Mgat4c, Cables1, Hjv, Cldn2, Tm4sf20, Inmt, Grem1, Klhdc8b, Col5a3, Cemip2, Xpr1, Wfdc5, Kif13a, Rxfp2, Or2ag1, Wdr38, Tmem131l,
Zic1, Nos2, Ubxn10, Htr4, Rin3, Iqub, Cdhr4, Morn2, CLEC18B, Chrnb3, Tdrd1, Syce3, Parvb, Slc39a11, Amt, Prkar2a, Snx31, Flt3l, Slc26a11, Mgat4a, Prkcq, Plekhg1, Tfrc, Dnase1, Ptpdc1,
Samd11

Down-regulated or lower (300):
Dnajb12, Cby3, Jaml, Gpt, Cavin2, Melk, Fgl2, Tubb4a, Lsm4, Sorcs1, L2hgdh, Negr1, Mylpf, Gba1, Csrnp2, Pfkfb3, Grin3b, Erbb2, Rasgef1c, Rabep2, Znrf2, Htr1b, Otol1, Foxb1, Clptm1l,
Fgf20, Wee2, Gabrp, Wnt10b, Nudt9, Meis2, Hlcs, C6ORF203, Alg9, Nmur1, Slco4a1, Hes6, Il22ra1, Rusc1, Prelid3a, Siglecg, Lgals2, N4bp2l1, Adrb2, Prkci, Adgrl2, Jmy, Msl1, Tmem101, Cdc34,
Myh11, Slc11a2, Guca1b, Mtf1, Terf2ip, Slc9a8, Arhgap26, Arhgdig, Gne, Slc22a5, Xk, Slc45a3, Gpr87, Tmeff1, Proc, Slc26a8, Coro6, Cdk5, Traf2, Lrp2bp, Kit, Col4a2, Crhr1, Efna3, Ciao1,
Nr4a1, Nuak1, Slc32a1, Tyms, Arx, Rps13, Celsr2, Ptpn22, Krt7, Saa1, MS4A6A, Ints7, Cmtm4, C9ORF16, Pif1, Wnt1, Pdcd11, Hoxc11, Sh3bp5l, Frs3, Oxtr, Rara, C5ORF22, Rbm19, Fli1,
Pvalb, Slc6a1, Abhd11, Sigmar1, Serpini1, Etv3, Mcrip2, Pde6d, Dhcr7, Tead2, Hars1, ZNF184, Kin, Kifc1, Tnn, Tgif1, Lcmt1, Cd302, Fam89b, Ar, Fbln2, Hemk2, Ppp2ca, Gnb5, Rtn2,
C7ORF34, Esrp2, Crls1, Slc16a14, Plekha1, Sost, Igf2bp3, Csf3, Lair1, Cnr2, Dync1i1, Eif4a3, Txk, Nlrp10, Zfp750, Crybb1, Phactr1, Omg, Foxj3, Tssc4, Acsbg1, Lrrtm3, St8sia5, Tmem140, Thtpa,
Kcnc4, Cckar, Galnt11, Nherf4, Tmem14a, Rmnd1, Trh, Sytl5, Eps15l1, Dexi, Gad1, Sgcd, F7, Bckdk, Ubxn8, Dact2, Tmem65, Iapp, Eif6, Gnaz, Bmper, Taf1d, Tbxas1, Tex10, Trip4,
Znhit1, Agtr1a, Nit2, Mdga2, Ctf1, Dok5, Ppp1r7, Foxd3, B4galt6, Tmem218, Chrm4, Emd, Rrp12, Trnau1ap, Fbn2, Gna15, Htra1, Glis2, Akap3, Ccdc70, C16ORF92, Jund, Naa10, Traf3ip3, Kcnv2,
C2ORF42, Lmx1b, Ankrd49, Clip4, Pllp, Cxcl16, Camk2g, Rundc1, Rbm38, Junb, Arhgef12, Ap4b1, Dlx5, Gfi1b, Gad2, Pde4a, Washc1, Neurod4, Gmfb, P2ry2, Gdf7, Aurka, Pam16, Pttg1ip, Gjd2,
Pip, Gtf2h4, Stn1, Nsun5, Gtf2h2, Bcl7b, Col6a1, Pxn, Bid, Mcm5, Sgo1, Lias, Pcdhb12, Osbpl6, Mrps12, Pdzk1ip1, Fbf1, Tut7, Cyp1a2, KIAA0895, Fbxo2, Msrb2, Adcy3, Slc35b2, Sema4f,
Samd15, Sstr3, Angptl1, Dnajb4, Dennd2c, Ugp2, Marchf2, Tut1, Il17rd, Timm17a, Bmal2, Scamp3, Gng11, Mypn, Rfk, Tnfrsf12a, Spata16, Cckbr, Rax, Stat5b, Asgr1, Ada, Pax8, Tmem125, Pigz,
Entpd6, Snrnp27, Def6, Slc16a4, Atp2b4, Dpf2, Nqo2, Tmem128, Entr1, Mrpl45, Grhpr, Dlx2, Plk1, Ppip5k2, Hnf1b, Sinhcaf, Lrrc49, Bag2, Eefsec, Nfs1, Ptprt, Wdr18, Six1, Dpysl4, Ssbp2
